Organism: Gallus gallus
Source: Gene Ontology annotations
Aspect: biological process
Evidence codes: IBA biological aspect of ancestor; IEA electronic annotation; ISS sequence or structural similarity

Genes annotated directly (5):
- CDK2 (cyclin dependent kinase 2): involved in, IBA; IEA
- NBN (nibrin): involved in, IEA; ISS
- PPP1CA (protein phosphatase 1 catalytic subunit alpha): involved in, IEA
- RIF1 (replication timing regulatory factor 1): involved in, IEA
- RTEL1 (regulator of telomere elongation helicase 1): involved in, IEA

Further genes annotated to more specific terms (4):
DCLRE1B, TERF2IP, TERF2, A0A8V0XUV6

GO term: telomere maintenance in response to DNA damage
Any process that occur in response to the presence of critically short or damaged telomeres.
Identifier: GO:0043247
Synonyms: DNA damage response, telomere maintenance
Parent terms: is a telomere maintenance; is a DNA damage response
Child terms with annotated genes: protection from non-homologous end joining at telomere (5)
